GO term: A band
Species: Macaca mulatta
Database: Gene Ontology annotations
Description: The dark-staining region of a sarcomere, in which myosin thick filaments are present; the center is traversed by the paler H zone, which in turn contains the M line.
Identifier: GO:0031672
Synonyms: A disc; anisotropic disc; Q disc; transverse disc
Parent terms: is a cellular anatomical structure; part of sarcomere
Child terms with annotated genes: M band (20); H zone (1)
Aspect: cellular component
Evidence codes: IBA biological aspect of ancestor; IEA electronic annotation

Genes annotated directly (4):
- KLHL40 (kelch like family member 40): is active in, IBA | located in, IEA
- MYL4 (myosin light chain 4): is active in, IBA | located in, IEA
- PPP1R12A (protein phosphatase 1 regulatory subunit 12A): is active in, IBA | located in, IEA
- PPP1R12B (protein phosphatase 1 regulatory subunit 12B): located in, IEA | is active in, IBA

Genes annotated directly: located in, IEA (6):
KAT2B, UNC45B, MYL3, LMOD3, MYL7, MYBPC3

Further genes annotated to more specific terms (19):
CMYA5, DST, IGSF22, KLHL41, LMOD2, LRRC39, MYBPC1, MYBPC2, MYBPH, MYOM1, MYOM2, MYOM3, NBR1, PPP2R5A, SMPX, SMTNL1, SPTBN1, TRIM63, TTN
